Organism: Rattus norvegicus
Source: Gene Ontology annotations
Aspect: molecular function
Evidence codes: IBA biological aspect of ancestor; IEA electronic annotation; ISO sequence orthology; ISS sequence or structural similarity

Genes annotated directly (3):
- Tecr (trans-2,3-enoyl-CoA reductase): enables, IEA; ISS; IBA; ISO
- Tecrl (trans-2,3-enoyl-CoA reductase-like): enables, IBA
- Tecrl2 (trans-2,3-enoyl-CoA reductase like 2): enables, IEA

GO term: very-long-chain enoyl-CoA reductase activity
Catalysis of the reaction: a very-long-chain 2,3-saturated fatty acyl-CoA + NADP+ = a very-long-chain (2E)-enoyl-CoA + H+ + NADPH. This reaction is the fourth (reduction) step of the four-step fatty acid elongation cycle in the endoplasmic reticulum that extends fatty acids of C-16 or longer with an additional 2-C unit.
Identifier: GO:0102758
Parent terms: is a oxidoreductase activity, acting on the CH-CH group of donors, NAD or NADP as acceptor
